Organism: Homo sapiens
Source: Enrichr library DepMap CRISPR GeneDependency CellLines 2023
Set type: genes whose CRISPR knockout reduces the fitness of a cancer cell line
Resource: https://depmap.org/

Genes (282):
ACACA ACAT2 ACD ACSL3 ADAM11 ADH5 AGAP9 AHCYL1 AIFM1 AIP ALG10B ALG5 ALG8 ALG9 ANKFY1 APEX2 ARF1 ARHGAP1 ARHGAP11A ARHGEF7 ARID1A ARL8B ARPC2 ATXN10 BCAR1
BECN1 BRCA1 BTAF1 C18ORF21 C19orf25 C3orf38 CA5A CAB39 CAMLG CAND1 CASC3 CBLL1 CCDC93 CCND3 CD2BP2 CDC25B CDH2 CDK6 CHD8 CNN2 CNOT2 COG4 COMMD3 CRB3 CSK
CTAGE9 CTC1 CTDNEP1 CUL2 CWC25 CYP51A1 DCTN1 DEFB129 DICER1 DNAJC19 DPY19L2 DPY30 DYNC1LI2 EAF1 EEFSEC EFR3A EIF4E2 EIF5B EP300 EXOC7 EXOC8 EXT1 FAF2 FASN FBXO11
FDFT1 FERMT2 FGFR1 FGFR1OP2 FKBP1A FOSL1 FOXM1 GABARAP GET1 GET4 GIGYF2 GJA3 GLYR1 GNB1 GOLGA6L6 GOLT1B GON4L GPAT2 GPATCH1 GPI GSDMA HMGN1 HNF1B HNRNPA1 HNRNPA2B1
HSD17B12 HSD17B7 HSP90AB1 IGF1R ILK INS IPPK ITGAV ITGB5 JAZF1 KATNB1 KMT2D KPNA6 KRABD5 KRT31 KRTAP5-3 LCE1B LENG1 LGALS9B MAPKAP1 MAPKAPK5 MARCHF5 MARK2 MBTD1 MBTPS2
MCMBP MED10 MED19 MED24 MED7 METTL15 MRE11 MSL1 MSMO1 MTA2 MTMR3 MTMR4 NACA2 NCKAP1 NDE1 NPC1 NPEPPS NR2C2AP NUP35 NUP58 OR1E2 OR4C46 ORC2 ORC3 OST4
PARD3 PARD6B PAX8 PDCL3 PDK2 PGM3 PIK3CB PIM1 PKN2 PLEKHM1 PNISR PNKP POM121 POT1 POTEM PRAMEF18 PRAMEF20 PRDX1 PRKAR1A PRKCI PSTK PTDSS1 PTK2 PXN RAB10
RAB14 RAB1A RAB21 RAB5C RAB6A RAB7A RABIF RANBP1 RASSF8 RBSN RER1 REV1 RFC1 RGPD4 RICTOR RNASEH2A RNASEH2C RNF14 RNF25 RPRD1B RPRD2 SAMD4B SAR1A SC5D SDC1
SDHAF2 SEC62 SEPHS2 SEPSECS SHLD2 SIM1 SINHCAF SLC2A1 SLC7A1 SMAD7 SMIM3 SNRNP48 SPAG5 SPRING1 SPTLC2 SPTSSA SQLE SREBF2 SSBP3 STAMBP STK11 STT3A STUB1 SURF4 SVBP
TACC3 TADA3 TBL1XR1 TEAD1 TGFBRAP1 THOC6 TKT TLN1 TMEM41B TNKS TOX4 TP53BP2 TPRKB TRAPPC13 TRAPPC2L TRMT6 TSC22D2 TSEN34 TSPYL5 UBA5 UBB UBE2G2 UBE2H UBE2S UBE2V1
UFC1 UFM1 UGP2 UNC50 UPF3B USE1 UTP14A UVRAG VAC14 VCL VKORC1L1 VPS16 VPS26A VPS29 VPS35L VPS39 VPS45 VPS52 VPS53 VPS54 WAPL WASF2 WDR26 WWTR1 XRCC2
XYLT2 ZC3H13 ZC3H3 ZFP36L1 ZNF143 ZNF273 ZNF638

Gene list: KMRC-3
